DZIP1L (Homo sapiens): relations recorded in MSigDB transcription factor motif sets

DZIP1L has its expression controlled by HNF1A; HNF4A; MEF2A.